# T cell mediated cytotoxicity (GO:0001913)

Organism: Mus musculus
Source: miEAA, GO Annotations indirect mature

microRNAs (57):
mmu-miR-129-5p, mmu-miR-207, mmu-miR-876-5p, mmu-miR-674-5p, mmu-miR-1195, mmu-miR-466i-3p, mmu-miR-541-5p, mmu-miR-152-3p, mmu-miR-3089-5p, mmu-miR-148b-3p, mmu-miR-122-5p, mmu-miR-194-5p, mmu-miR-466b-5p, mmu-miR-504-5p, mmu-miR-126a-5p, mmu-miR-669n, mmu-miR-10b-5p, mmu-miR-1894-5p, mmu-miR-148a-3p, mmu-miR-223-3p, mmu-miR-140-5p, mmu-miR-3058-5p, mmu-miR-24-3p, mmu-miR-17-5p, mmu-miR-19b-3p,
mmu-miR-3473d, mmu-miR-10a-5p, mmu-miR-466c-5p, mmu-miR-378a-3p, mmu-miR-1960, mmu-miR-5135, mmu-miR-3473c, mmu-miR-1199-5p, mmu-miR-181c-5p, mmu-miR-340-5p, mmu-miR-216b-5p, mmu-miR-1903, mmu-miR-568, mmu-miR-324-3p, mmu-miR-181a-5p, mmu-miR-758-3p, mmu-miR-1904, mmu-miR-181d-5p, mmu-miR-544-3p, mmu-miR-362-3p, mmu-miR-466o-5p, mmu-miR-466f-5p, mmu-miR-511-3p, mmu-miR-592-5p, mmu-miR-301b-3p,
mmu-miR-136-5p, mmu-miR-1896, mmu-miR-181b-5p, mmu-miR-509-5p, mmu-miR-686, mmu-miR-329-3p, mmu-miR-362-5p
